Organism: Homo sapiens
Source: ChEA3 tissue library, pancreas
Content: genes co-expressed with the factor in samples of this tissue

Co-expressed genes (300):
GSX2, POU3F2, CRB2, UNCX, NCAN, HOXD3, HOXD4, SLC6A5, PAX3, POU3F4, HES5, SEMA5B, NEUROD4, SOX3, DBX1, RFX4, VANGL2, CAMKV, SOX1, DPYSL5, AC009336.19, FGFBP3, RP11-325K19.6, FAM181A, CELSR2,
CNTN2, HOXD1, LRRC4B, CNTFR, OR5M3, NEFL, NHLH1, NEUROG1, RP11-216N14.5, LBX1, SCRT2, STMN4, PHF21B, MPPED1, MSI1, SALL1, SDK2, RP11-815I9.3, CDKN1C, SLIT1, TLX3, TUBB2B, RHBDL3, WSB1, MEGF10,
HOXC4, RP11-179G8.1, ADGRB2, ROBO3, RCOR2, GFRA3, PCDH19, BRSK1, IGDCC3, PTPRS, CARTPT, NRARP, FNDC5, NDNF, C2CD4C, SOX2, OTP, FAM131B, LHX5, NELL2, NES, FAM171A2, FOXB1, NHLH2, GPR50,
ELFN1, MEX3B, SPSB4, GFRA1, AUTS2, CACNG7, ZMYM3, TTYH1, LLGL1, TFAP2B, P2RX3, CBARP, LRCH2, BHLHE23, SP8, ZIC1, DCX, HOXC5, AC138647.1, RPRM, RP11-580J4.1, HOXA4, TRAV28, CASKIN1, MARCKS,
HES6, PTCH1, APC2, GPM6B, GPC2, HAPLN2, GAREM2, ARK2C, IGF2, IER2, SOX11, PTPRZ1, RP11-552E4.2, TMEM178A, NOVA2, CECR2, TMEM190, IGDCC4, BRSK2, OR8X1P, SETD5, DOT1L, PPP2R3B, BOC, CCDC136,
NEUROG2, NPW, CPZ, HES4, IRF2BPL, KLF2P1, FAR2P1, ATP1A3, EGR1, RNF44, GTF2IP1, KCNH8, WDR86, QKI, BTG2, NRXN3, NLGN2, TLCD3B, MYCN, CRABP1, RP11-364B14.3, CADM3, RP11-433A19.2, STOX2, MYCL,
KDM6B, LCN9, PBXIP1, PRKCG, RP11-344E13.1, TXNIP, CSN1S1, LRRN1, BCAM, C2orf69P3, NOTCH1, LONRF2P2, KIF26A, ZFHX4, FAT4, NINL, SYN3, HOXB2, FTCD, EFS, SHD, NFRKB, NKX1-1, GOLGA2P10, PRRT2,
GNG3, WNT6, KATNBL1P5, PROC, GREB1, MSL1, FAM219A, KCNT2, NPAS4, PNMA3, RP4-669L17.8, FZD9, MEIS3, MAGED4, HS6ST2, NACAD, HIF3A, NMNAT1P5, CYP4F27P, ARID3A, HS3ST4, FAR2P4, PPP1R2P4, PLEKHG4B, PLP1,
ARX, FIGNL2, FGD1, RBM20, RBM33, PRDM13, GPC4, RIMS3, RYR1, UBR4, SOX21, B4GALNT4, TTLL10, TBC1D26, PURG, RRP7BP, SOX12, GRIPAP1, FTH1P19, KCNH6, PRKAB2, ACVR2B, KCND1, LY6H, NYAP1,
PAX7, SBK1, IGFBP2, PLD3, HOXA5, MOXD1, SCRT1, KLHDC8B, SLITRK2, GPR173, RAD1P2, FGF11, CXXC4, IFT140, RP11-373A6.1, RP11-656G20.1, DLG4, PTPRD, CH17-333M13.1, SUGP2, PRR5-ARHGAP8, EP400, ANKRD13B, GDF3, KLHL13,
VPS37D, KCNN1, TM9SF4, ARHGAP33, YPEL4, NR2F1, RAP2C, DNM1P50, PCDH18, FLRT1, SRRM2, JPH3, TSPAN18, PABPC1L2B, GTF2I, F7, PALM, COL4A5, NR4A1, ASXL1, ASIC1, MUM1, PRRC2B, RND2, TUB,
SYNGAP1, GRIN3B, EBF4, PHF8, POU4F1, RGPD1, IFNA17, RP11-301G19.2, TMEM47, HOXB4, EVX2, HOXB3, ISYNA1, BHLHE22, SRGAP3, HCFC1, SERPINF2, PCDH8, H1-10, DMRT3, SREBF2, STX1B, C17orf107, PLPPR3, AFDN

Transcription factor: POU3F3 (POU class 3 homeobox 3)
